Organism: Mus musculus
Source: miEAA, GO Annotations indirect mature

microRNAs (68):
mmu-let-7b-5p, mmu-miR-10a-5p, mmu-miR-10b-5p, mmu-miR-1192, mmu-miR-1195, mmu-miR-1199-5p, mmu-miR-149-5p, mmu-miR-15a-5p, mmu-miR-181a-5p, mmu-miR-181b-5p, mmu-miR-181c-5p, mmu-miR-181d-5p, mmu-miR-188-5p, mmu-miR-1942, mmu-miR-19b-3p, mmu-miR-2136, mmu-miR-218-5p, mmu-miR-223-3p, mmu-miR-24-3p, mmu-miR-26a-5p, mmu-miR-297b-3p, mmu-miR-301b-3p, mmu-miR-3065-5p, mmu-miR-3071-5p, mmu-miR-3089-5p,
mmu-miR-30e-5p, mmu-miR-324-3p, mmu-miR-339-5p, mmu-miR-340-5p, mmu-miR-344d-3p, mmu-miR-344e-3p, mmu-miR-34b-5p, mmu-miR-384-3p, mmu-miR-410-3p, mmu-miR-425-5p, mmu-miR-466a-3p, mmu-miR-466d-3p, mmu-miR-466d-5p, mmu-miR-466e-3p, mmu-miR-466f-3p, mmu-miR-466i-5p, mmu-miR-466k, mmu-miR-466l-5p, mmu-miR-466n-3p, mmu-miR-466q, mmu-miR-467f, mmu-miR-467g, mmu-miR-495-3p, mmu-miR-5104, mmu-miR-5135,
mmu-miR-541-5p, mmu-miR-544-5p, mmu-miR-6365, mmu-miR-664-3p, mmu-miR-665-3p, mmu-miR-669a-5p, mmu-miR-669c-3p, mmu-miR-669f-3p, mmu-miR-669f-5p, mmu-miR-669l-5p, mmu-miR-669m-3p, mmu-miR-669p-5p, mmu-miR-706, mmu-miR-7073-3p, mmu-miR-764-5p, mmu-miR-7b-5p, mmu-miR-804, mmu-miR-9-5p

microRNA set: regulation of cardiac muscle cell membrane potential (GO:0086036)
